Disease: Arsenic Induced Polyneuropathy
Species: Homo sapiens
Database: DisGeNET, all sources
UMLS: C0751852
Class: Injury or Poisoning

Score 0.3 or more (62):
- AQP9 (aquaporin 9)
- CD44 (CD44 molecule (IN blood group))
- CRP (C-reactive protein)
- ERCC1 (ERCC excision repair 1, endonuclease non-catalytic subunit)
- ERCC3 (ERCC excision repair 3, TFIIH core complex helicase subunit)
- ERCC4 (ERCC excision repair 4, endonuclease catalytic subunit)
- GOLGA4 (golgin A4)
- CXCL2 (C-X-C motif chemokine ligand 2)
- CXCL3 (C-X-C motif chemokine ligand 3)
- HSPA1B (heat shock protein family A (Hsp70) member 1B)
- ID2 (inhibitor of DNA binding 2)
- IL1A (interleukin 1 alpha)
- IL1B (interleukin 1 beta)
- IL1RN (interleukin 1 receptor antagonist)
- INPP5A (inositol polyphosphate-5-phosphatase A)
- KCNJ2 (potassium inwardly rectifying channel subfamily J member 2)
- KRT10 (keratin 10)
- MT1A (metallothionein 1A)
- MTHFR (methylenetetrahydrofolate reductase)
- GADD45B (growth arrest and DNA damage inducible beta)
- NDUFB8 (NADH:ubiquinone oxidoreductase subunit B8)
- PNP (purine nucleoside phosphorylase)
- NR4A2 (nuclear receptor subfamily 4 group A member 2)
- PDE4B (phosphodiesterase 4B)
- PFKFB3 (6-phosphofructo-2-kinase/fructose-2,6-biphosphatase 3)
- PTX3 (pentraxin 3)
- RFX3 (regulatory factor X3)
- RGS1 (regulator of G protein signaling 1)
- ATXN7 (ataxin 7)
- CCL4 (C-C motif chemokine ligand 4)
- CCL20 (C-C motif chemokine ligand 20)
- SFPQ (splicing factor proline and glutamine rich)
- SKIL (SKI like proto-oncogene)
- SOD2 (superoxide dismutase 2)
- SRP68 (signal recognition particle 68)
- SSBP1 (single stranded DNA binding protein 1)
- TRAPPC10 (trafficking protein particle complex subunit 10)
- TNF (tumor necrosis factor)
- TNFAIP6 (TNF alpha induced protein 6)
- TP53 (tumor protein p53)
- UBE2E1 (ubiquitin conjugating enzyme E2 E1)
- PIAS1 (protein inhibitor of activated STAT 1)
- USO1 (USO1 vesicle transport factor)
- IER3 (immediate early response 3)
- USP13 (ubiquitin specific peptidase 13)
- CCRL2 (C-C motif chemokine receptor like 2)
- CD83 (CD83 molecule)
- MINPP1 (multiple inositol-polyphosphate phosphatase 1)
- AKAP9 (A-kinase anchoring protein 9)
- ZNF267 (zinc finger protein 267)
- N4BP2L2 (NEDD4 binding protein 2 like 2)
- RUFY3 (RUN and FYVE domain containing 3)
- TNIK (TRAF2 and NCK interacting kinase)
- TRA2A (transformer 2 alpha homolog)
- SOX18 (SRY-box transcription factor 18)
- ZFAND6 (zinc finger AN1-type containing 6)
- ZNF331 (zinc finger protein 331)
- PELI1 (pellino E3 ubiquitin protein ligase 1)
- AS3MT (arsenite methyltransferase)
- TAF1D (TATA-box binding protein associated factor, RNA polymerase I subunit D)
- MIR145 (microRNA 145)
- CCL3L3 (C-C motif chemokine ligand 3 like 3)
